Organism: Xenopus laevis
Source: Gene Ontology annotations
Aspect: molecular function
Evidence codes: IEA electronic annotation

Genes annotated directly: enables, IEA (5):
- cant1.L (calcium activated nucleotidase 1 L homeolog)
- entpd5.L (ectonucleoside triphosphate diphosphohydrolase 5 L homeolog)
- entpd6.L (ectonucleoside triphosphate diphosphohydrolase 6 (putative) L homeolog)
- nudt5.L (nudix hydrolase 5 L homeolog)
- nudt5.S (nudix hydrolase 5 S homeolog)

Further genes annotated to more specific terms (2):
slc25a42.S, nudt16.L

GO term: nucleoside diphosphate phosphatase activity
Catalysis of the reaction: a nucleoside diphosphate + H2O = a nucleoside monophosphate + phosphate.
Identifier: GO:0017110
Synonyms: nucleoside diphosphatase activity; nucleoside-diphosphatase activity
Parent terms: is a pyrophosphatase activity
Child terms with annotated genes: ADP phosphatase activity (1); dIDP phosphatase activity (1); IDP phosphatase activity (1)
